Disease: microphthalmia with limb anomalies
Species: Homo sapiens
Database: GenCC gene-disease validity submissions
Identifier: MONDO:0008800

Genes (1):
- SMOC1 (SPARC related modular calcium binding 1): strong (autosomal recessive, Labcorp Genetics (formerly Invitae)) PMID:21194678 PMID:21750680; supportive (autosomal recessive, Orphanet); strong (autosomal recessive, PanelApp Australia) PMID:21194678 PMID:21194680; definitive (autosomal recessive, G2P) PMID:19208380 PMID:21194678
